positive regulation of megakaryocyte differentiation
Gallus gallus, Gene Ontology annotations

Any process that activates or increases the frequency, rate or extent of megakaryocyte differentiation.

Identifier: GO:0045654
Synonyms: up regulation of megakaryocyte differentiation; up-regulation of megakaryocyte differentiation; upregulation of megakaryocyte differentiation
Parent terms: is a positive regulation of myeloid cell differentiation; is a regulation of megakaryocyte differentiation
Regulates: positively regulates megakaryocyte differentiation
Aspect: biological process
Evidence codes: IEA electronic annotation

Genes annotated directly: involved in, IEA (4):
- SCIN (scinderin)
- HMGB2 (high mobility group box 2)
- PITHD1 (PITH domain containing 1)
- KDM1A (lysine demethylase 1A)
